normal protein localization to cell division site
Schizosaccharomyces pombe, PomBase single-locus phenotype annotations

A cell phenotype observed in the vegetative growth phase of the life cycle in which the localization of a protein to the site of cell division is normal (i.e. indistinguishable from wild type).

Identifier: FYPO:0002442
Synonyms: normal protein localisation to cell division site; normal protein localization to cell division site during vegetative growth
Parent terms: is a normal protein localization during vegetative growth
Child terms with annotated genes: normal protein localization to cell division site during mitotic anaphase (1)

Genes whose perturbation gives this phenotype (45):
- pfd5 (prefoldin subunit 5): pfd5delta (deletion, microscopy) PMID:11683500
- mid2 (septin ring organizing protein): mid2delta (deletion, microscopy) PMID:12668659
- skb1 (protein arginine N-methyltransferase Skb1): skb1delta (deletion, microscopy) PMID:12646585
- mor2 (morphogenesis protein Mor2): mor2-786 (nucleotide_mutation, Not assayed or wild type, microscopy) PMID:20826805
- scd1 (RhoGEF Scd1): scd1delta (deletion, microscopy) PMID:31719163
- orb6 (serine/threonine protein kinase Orb6): orb6-25 (unknown, Not assayed or wild type, microscopy) PMID:20826805
- pmo25 (mo25 family protein Pmo25): pmo25-35 (amino_acid_mutation, Not assayed or wild type, microscopy) PMID:20826805
- bgs1 (primary septum and spore wall linear 1,3-beta-glucan synthase catalytic subunit Bgs1): cps1-12 (unknown, Not assayed or wild type, microscopy) PMID:16421926
- mid1 (anillin-related medial ring protein Mid1): mid1-366 (amino_acid_mutation, Not assayed or wild type, microscopy) PMID:22891259; mid1delta (deletion, microscopy) PMID:12668659
- nak1 (PAK-like kinase Nak1): nak1-125 (amino_acid_mutation, Not assayed or wild type, microscopy) PMID:20826805
- myo1 (myosin I myo1): myo1-S361A (amino_acid_mutation, Not assayed or wild type, microscopy) PMID:19808887
- mug33 (protein mug33): mug33delta (deletion, microscopy) PMID:21652630
- ghs2 (glucosidase): ghs2-2 (amino_acid_mutation, Not assayed or wild type, microscopy) PMID:42786154; ghs2-E419A (amino_acid_mutation, Not assayed or wild type, cell growth assay) PMID:42786154
- tea1 (cell end marker Tea1): tea1delta (deletion, microscopy) PMID:15184402
- hhp1 (serine/threonine protein kinase (CK1 family) Hhp1): hhp1-R261E (amino_acid_mutation, Not assayed or wild type, microscopy) PMID:29742018; hhp1-1-296 (partial_amino_acid_deletion, Not assayed or wild type, microscopy) PMID:29742018; hhp1-R272E,K273E (amino_acid_mutation, Not assayed or wild type, microscopy) PMID:29742018
- cdc42 (Rho family GTPase Cdc42): cdc42-L160S (amino_acid_mutation, Not assayed or wild type, microscopy) PMID:21899677; cdc42-G12V (amino_acid_mutation, Not assayed or wild type, microscopy) PMID:31719163
- myo2 (myosin II heavy chain myo2): myo2-S1518E (amino_acid_mutation, Not assayed or wild type, microscopy) PMID:15184401; myo2-S1518A (amino_acid_mutation, Not assayed or wild type, microscopy) PMID:15184401; myo2delta-tail (partial_amino_acid_deletion, Not assayed or wild type, microscopy) PMID:10022828; 3 more
- bud6 (actin-interacting protein 3): bud6delta (deletion, microscopy) PMID:15184402
- sep1 (DNA-binding forkhead transcription factor Sep1): sep1-1 (unknown, Not assayed or wild type, microscopy) PMID:10491317; sep1delta (deletion, microscopy) PMID:10491317
- mad2 (mitotic spindle checkpoint protein Mad2): mad2delta (deletion, microscopy) PMID:12186944
- cdc7 (serine/threonine protein kinase SIN pathway Cdc7): cdc7-24 (unknown, Not assayed or wild type, microscopy) PMID:11694585
- ppk11 (PAK-like kinase Ppk11): ppk11-delta8-pmo25 (fusion_or_chimera, Not assayed or wild type, microscopy) PMID:20826805; ppk11delta (deletion, microscopy) PMID:20826805
- zfs1 (zinc finger protein): zfs1delta (deletion, microscopy) PMID:12186944
- byr1 (MAP kinase kinase Byr1): byr1delta (deletion, microscopy) PMID:11683500
- its3 (1-phosphatidylinositol-4-phosphate 5-kinase): its3-1 (amino_acid_mutation, Not assayed or wild type, microscopy) PMID:29975157
- rng10 (protein Rng10): rng10(751-1038) (partial_amino_acid_deletion, Not assayed or wild type, microscopy) PMID:30840879; rng10(201-1038) (partial_amino_acid_deletion, Not assayed or wild type, microscopy) PMID:30840879; rng10(451-1038) (partial_amino_acid_deletion, Not assayed or wild type, microscopy) PMID:30840879
- ync13 (Munc family exocytic/endocytic regulator Ync13): ync13delta (deletion, microscopy) PMID:30044717
- bgs3 (cell wall 1,3-beta-glucan synthase catalytic subunit Bgs3): bgs3-1 (amino_acid_mutation, Not assayed or wild type, microscopy) PMID:42786154
- sbg1 (actinomyosin ring linker protein Sbg1): sbg1-3 (amino_acid_mutation, Not assayed or wild type, microscopy) PMID:34910579
- for3 (formin For3): for3delta (deletion, microscopy) PMID:23051734; for3delta (deletion, microscopy) PMID:22891259; for3-I930A (amino_acid_mutation, Not assayed or wild type, microscopy) PMID:24127216
- myo52 (myosin type V): myo52delta (deletion, microscopy) PMID:22891259
- imp2 (F-BAR domain protein Imp2): imp2-17A (amino_acid_mutation, Not assayed or wild type, microscopy) PMID:34402513
- cdc11 (SIN component scaffold protein cdc11): cdc11-119 (unknown, Not assayed or wild type, microscopy) PMID:22905165; cdc11-136 (amino_acid_mutation, Not assayed or wild type, microscopy) PMID:11694585
- rlc1 (myosin II regulatory light chain Rlc1): rlc1delta (deletion, microscopy) PMID:11056543
- cdc14 (SIN component Cdc14): cdc14-118 (amino_acid_mutation, Not assayed or wild type, microscopy) PMID:11694585
- smi1 (beta-glucan synthase adaptor protein Smi1): smi1-1 (amino_acid_mutation, Not assayed or wild type, microscopy) PMID:34910579
- dma1 (mitotic spindle checkpoint ubiquitin ligase Dma1): dma1deltaRF (partial_amino_acid_deletion, Not assayed or wild type, microscopy) PMID:12479804; dma1-6A (amino_acid_mutation, Not assayed or wild type, microscopy) PMID:34674264
- tea4 (tip elongation aberrant protein Tea4): tea4delta (deletion, microscopy) PMID:19597328
- pkd2 (plasma membrane TRP-like calcium ion channel Pkd2): pkd2+ (wild_type, Knockdown, microscopy) PMID:31116668
- cdc16 (two-component GAP Cdc16): cdc16-116 (amino_acid_mutation, Not assayed or wild type, microscopy) PMID:12186944
- efr3 (protein efr3): efr3delta (deletion, microscopy) PMID:28784611
- bgs4 (cell wall and secondary septum 1,6 branched 1,3-beta-glucan synthase catalytic subunit Bgs4): cwg1-2 (unknown, Not assayed or wild type, microscopy) PMID:41144523; cwg1-1 (unknown, Not assayed or wild type, microscopy) PMID:41144523
- nda3 (beta-1 tubulin): nda3-KM311 (amino_acid_mutation, Not assayed or wild type, microscopy) PMID:11694585
- pxl1 (paxillin-like protein Pxl1): pxl1delta (deletion, microscopy) PMID:18272786
- rgf3 (RhoGEF for Rho1, Rgf3): lad1-1 (amino_acid_mutation, Not assayed or wild type, microscopy) PMID:16291723

Further genes annotated to more specific terms (1):
- blt1 (ubiquitin domain-like protein Blt1)
